# xrcc4ligase

Organism: Homo sapiens
Source: Harmonizome dataset GeneRIF Biological Term Annotations
Set type: biological term
Association: gene-biological term associations from literature-supported statements describing functions of genes
Measurement: association by literature curation

Genes (7):
LIG1, LIG4, NHEJ1, PRKDC, XRCC4, XRCC5, XRCC6
